# Rhox11

Organism: Mus musculus (genes given as human orthologs)
Source: Harmonizome dataset JASPAR Predicted Mouse Transcription Factor Targets 2025
Set type: transcription factor
Association: target gene-transcription factor associations predicted using known transcription factor binding site motifs
Measurement: association by computational motif search

Genes (1243):
SYCP3 VN1R5 PRAMEF7 PRL OR4C15 OR5P2 OR5B3 MRGPRX1 ZNF34 OR8K3 SPIN2B ALYREF CDC5L OR8G5 MSANTD5 DEFA6 ZNF429 RBMY1D OR5H15 OAS1 RNASE3 FAM9B CLDN34 SPOP BTNL2
OR5AC2 OR5AN1 OR10A3 PHF11 LILRB5 PRSS2 OR4A16 KRTAP4-5 RDH16 SULT2A1 OR4X2 CSTA PZP PCDHB5 CYP2A7 H2AL3 SERPINB3 SLCO1A2 HSD3B1 SENP2 ORM2 TCL1B KLK1 DEFB105B FAM177A1
EIF1AY ST20-MTHFS TRIM5 OR14C36 LOC107987479 SERPINB9 ANG OR2AK2 IFT70B KRTAP13-3 SERPINA3 TCEAL6 OR14A2 HAVCR1 CLEC2D IFNA7 KRTAP10-11 FPR2 ZNF780A OR8A1 FBXW12 MITD1 MRPL30 OR2AG2 SLC22A9
ZNF845 NWD1 SPATA31F1 SPINT4 ERCC5 CES2 OR2D2 MAGEA10 SLC38A1 PCDHB4 METAP2 POTEA CALU EXOSC9 OR4B1 MS4A6A TNFRSF10D C1QTNF9B SSX4B NLRP4 PCDHA1 ACOT1 CHIA LGALSL CD55
OR6C76 PM20D1 NLRP1 BCL11B WEE2 EIF4EBP1 BGLAP NDUFB11 CRISP3 OR4L1 ENTPD4 TAAR8 OR5T2 AADACL4 PUDP HMGXB4 OR6C6 NLRP9 H4C15 PSMD9 HAND2 TMT1A ITCH F13B NR5A2
CTAG1B CBR1 RIPK2 MICA ZNF775 IL2 NT5E CACNA1D SPNS1 TMC7 POLG2 TLR6 MNDA NAT8 VPS13B CCR8 IL36B CAMK4 SLC19A1 TAS2R14 NXNL2 RRAD CD200R1 MPZ SIRPB1
OR4D11 DNAH7 CNRIP1 GAPDH DESI2 EPG5 HMGCL DBNL SYNDIG1 RPLP1 OMG CCL8 KLRC1 CES1 OR10Q1 BRMS1L VN1R4 TBCD NEURL4 CYP4F8 OR8D1 SPAG1 OR4F17 CDC34 OR2A1
MAGEB6 GSTM1 MMP13 SLC60A2 RPL35 ENDOV SPCS3 FBL MYO5C THBD SF3B6 TOP1MT PCDHGB1 SLFN12L NCBP2 NCBP2AS2 TEX22 SULF1 DRGX ZNF892 CKS1B PPT1 CD28 PHKG2 G2E3
FGD4 OR4E1 MAPKBP1 RBM15 NMUR2 USP48 RTL8C MFSD8 ABHD18 MS4A5 TANK CFAP141 DHCR7 MGP SLC6A20 PPM1D ZNF212 SLC17A3 CD300C NAPG PCLAF SNX1 CIAO2A DUSP28 MSGN1
SH2D1B MRPL40 LRRCC1 TPPP2 MYADML2 OR51F1 PNN LGMN SPPL2C FBXO15 AGAP2 B3GALT4 RAET1E YKT6 OR2Y1 FYTTD1 RUBCN DNAJC5G NLRP3 VGLL3 ZBTB12 PRDX4 YPEL3 TAAR2 POLE3
GRAMD2B CNTN2 IKZF2 KCNH8 LHFPL3 CKAP2L EIF3M USP44 PMPCB REG1B PCDHGA2 NDUFA2 DSCAML1 ESS2 PEX11B DMAC2 HEPH CRISP2 GML CLDND2 NDE1 MARF1 IDI2 GTPBP1 SSBP3
VDAC2 COLEC11 KIAA0825 SLF1 C1S TRAPPC10 MYG1 HBQ1 PELI1 NCOA3 GEN1 SMC6 NRL CNOT7 PPP2R5A OR7A17 OR10AG1 UNC93A OR56A3 IFIT1B BEX4 PCDHGA4 YIPF1 GALNT18 B4GAT1
NETO1 SASH3 EXOC3L4 ELF3 POU6F2 OR7E24 MMP12 TPH2 EID3 SERGEF DOK7 PCDHGA9 AJM1 GRAP2 INKA1 H2BC1 ALDH8A1 HNMT HACL2 ATP5MGL SPAG17 OR4Q3 MPP2 GALR2 SLITRK6
HYLS1 OR51Q1 MINDY4B EPPIN ADCY5 AVEN PDCL2 CNTD1 COA3 FHAD1 SLFN5 TMEM243 REEP2 MTMR9 H2BC13 SLC9C1 OR2T5 RARG AIFM1 KRTAP5-2 PIK3C2G DMTF1 IRAK1BP1 PNKD STX5
TMEM89 PARL SLC25A48 CUL9 ERH SPACA5 CYP3A5 ALAD ANXA9 GALNTL6 OR2AJ1 OR51L1 MKKS NDUFA9 IFT80 FAM149A SLC46A2 DEFB132 HDAC10 SFT2D1 HNF4G ZMAT4 TTC14 NKX1-2 KLRK1
ITGB1BP2 IL20RA TCEANC2 PCDHGC4 POLR1A POLR2I CDK11A ENTPD7 MTERF4 SELENOM IL11RA SMC4 PCDHA10 SEMG2 NNT FEM1C C1QTNF7 DCAF8L1 TRIM63 TXK MKRN2 SLC22A6 CCDC80 FAM236B EBF1
PPM1A PTPRA PLA2G4A LOC112694756 PRXL2C POT1 EPCAM MUSK PTP4A1 LENG8 GPR22 SERPINA1 OR3A1 PCDHA4 OR4P4 TTC6 TP53RK FNDC7 DHRS7C MICAL3 AOC1 OR56B4 CEP44 FBXO8 MRPL19
LZTS2 VMAC SNTG2 KIF18B OR1A2 IL17F NDOR1 PFAS TNFRSF9 PARK7 OR5AR1 SRF INSIG1 RNASET2 OR4K1 HPGD MYOM2 CACNG1 AKAP6 TBC1D7 ZNF804B LYPD4 GTPBP8 FMN1 LRCH3
ZKSCAN7 PTGDR RAMP1 HSPB9 DRG2 PFDN6 CCNH CDC25B CHMP7 LDHD CFAP410 ASB10 ARMC7 OR10H3 EEF1AKMT4-ECE2 BSPRY ADAT1 FDCSP PLSCR1 CLIC5 ZNF354B CIB4 PCDHGA8 ARMC5 KCNK15
OR52B4 CCDC97 NRG2 POGLUT1 NOP58 UBXN8 GLRA1 ENAM DPAGT1 RNF150 NGDN SLC2A2 STK25 CYRIB ARL2BP INPP5K MSH4 CORT HIGD1C ACOD1 TRIM14 AGR2 OR52I1 COPS6 ZSCAN26
PCDH12 RNF14 GPIHBP1 MKNK2 KBTBD11 MTTP NEFL SLC22A2 ACTR6 HOXC5 HOXC10 SIDT1 MGAT5 GARIN4 OR8H3 PAPSS2 TMEM63B EFHC2 FOXS1 DCTN4 CYP2W1 ADGB UGT1A1 TSNAXIP1 UBL4A
PWP1 SACS LGI3 SMIM3 OXT TRIM26 SYBU OR4C45 DEPDC1B LRP10 OR5D18 CTNNB1 DELE1 PXMP2 TRAP1 CALCRL B4GALT4 PRICKLE1 PDCL3 CNPPD1 RETREG2 MYO1F ARL8A TMOD4 APOBEC3H
RNF17 ACOT7 PSMD5 BECN2 PEX11A WDR93 IL2RA GAS2L1 RAB2A CDK2AP1 CDH10 DKC1 SOX1 POLD4 SMIM8 IBSP ABCF3 IL17D BCL2A1 HLA-DQB2 RPS23 GGPS1 ARID4B KIF21B METTL9
TMEM106B BPIFB4 TBK1 DGKB SDE2 TMEM179B ZNF160 ETFB APOC2 CCNQ ADAMTS15 DEPP1 DLL1 STXBP2 MYCBP2 TMEM61 BBOX1 LNX1 PXK POU5F2 SLC50A1 THSD1 TEX14 RAD51C RNF133
KANSL1 NAA38 NEK8 TLCD1 DCUN1D4 CCDC142 FATE1 ASB9 EVI2A AGTR1 GNB1L ATG4C VWA5A PLPPR5 CASP14 MAP3K19 ATP1A2 DVL2 MORC2 NUP88 ARHGAP26 MRS2 PTCRA FAM86B1 ENPP3
TCF7L2 INCENP MC3R PACSIN3 GOT1L1 PARD3 TMEM45B NAA60 MRPS27 TENM3 NDUFS7 PHTF1 CNTRL ZNF475 BPIFA3 CD53 CFAP65 TPSB2 TEX51 XAB2 WDR81 TLL1 GLRA2 UBN1 PTPRC
SOFU1 DYNC2H1 DCUN1D5 CYP4F12 GREM2 IFIT3 MTFR1L PAIP2B CHRNA5 UBE3A GDAP1L1 RRH IDO2 CENPF TRA2B CDS2 PNLIPRP2 KCNMB3 TMEM207 CCN2 SCPPPQ1 SAXO5 TRAT1 DNHD1 ASIC5
RIPOR2 MGAM2 TTC23 NFATC2 OR8B12 TKT IPCEF1 GMNC IL20 ACMSD SDHAF1 BIRC3 TLL2 ZNF260 SPRY4 UTP23 TRIM72 CHD6 SPAG6 BANF1 TBX22 EIF4A3 ENTPD6 NPVF COA7
ANKH EPYC WDR55 KIRREL2 NFE2L3 SKP1 PMIS2 PCDHB3 ALX1 MRPL58 SERPINB6 CLASP1 ACTRT1 DPEP2 DCTN6 ACE2 CXXC1 HEATR5B FLCN GNG5B NANOS2 TMEM60 OGFOD1 OR5F1 USP49
ITGA10 PON2 SYSRN SELENBP1 MYC TSGA10 CMTM5 NFKBIZ SLC28A2 AQP9 GGA2 KRTAP1-4 NR1H4 DDX19A LRRC8C-DT SLTM HEXIM2 PATE2 LSMEM1 PROZ MAB21L2 ATP10B TRAPPC3L FAM111A TSHB
EIF3I TMEM234 SUN3 KCNJ3 ADH7 CHGA DACT3 OR8K5 DDTL RNF144B ANKUB1 PKD1L1 PDE6A FBXO48 RPL39 RSBN1 PPARD ZZZ3 HEBP1 ARMCX4 ENTREP3 OR5K3 KTI12 PPM1H FGL1
ATOH1 RHOT1 GYG1 SURF6 OR56B1 RPE65 AK4 FAAP20 AGBL1 DNAAF6 NUTM2F AMBN KRT26 RBKS BABAM2 RSPO3 SPATA9 CCR2 KLRG1 GTPBP3 AMOTL2 NQO1 PROC SLC6A13 TM2D3
UBALD2 PRR23B GLYAT OR5AU1 FOXJ1 NLRP2 CENPW WASHC2C SRGAP1 PRIM1 STK26 CD72 RYBP RNF7 GLT8D2 TAS2R10 MPP4 STMN4 TUBA1B GRIA2 TPD52L2 TCN2 ALDH4A1 DOK5 MYLK3
UGT1A6 SLC16A11 KPNA2 INTS5 STYX RUNX2 DEFB124 RTKN TBC1D9 TMEM215 CSNK2A2 TBC1D15 AARS1 LCE5A CD209 CDC37L1 SLC3A2 CD177 SRSF11 LRRC40 CPA2 AEBP1 CCDC17 GAL3ST3 RBMX2
DDX59-AS1 DPPA3 OR4F6 UCN3 GRAMD1C SH2B2 CHRNA10 ATG4A RAP1B TUT1 ANO2 CRYGA GNRHR CYP26B1 SLC17A8 SEPTIN11 KRT5 OR6K2 LLGL1 SLAMF7 TRABD RPP40 TRAPPC6B MRGPRG ADGRF1
LRRC24 CLEC10A METTL3 DDX25 PUS3 EGFL7 OR4C46 CYLC2 TMEM40 OR2T7 PRSS58 H2AC1 GLMP FAM170B NUP42 CEP72 TM9SF2 ISG15 SH2D4A ATIC RBM43 MFN2 BRINP2 IL18RAP OR52M1
ST8SIA5 METTL24 HOXB9 ST18 SERPINI2 IQUB ARMCX1 KLF6 CARS2 GZMB FBLN7 GABPB1 TRIM68 COMMD8 LBR RNF26 G0S2 CPLANE2 CHMP6 ATP23 VPS41 UBQLNL TICRR USP45 ACTR1B
UGT3A2 NRN1L SLC25A42 ALPK3 SLCO4A1 GRIPAP1 PDLIM3 CREB5 BTBD6 PIGBOS1 PRKRIP1 CHST14 CRTAC1 CCL2 IGDCC3 PREX2 ZRANB3 KRT10 GTF3C5 APCS CAPN9 CD96 BST2 HPX IL5
GSTM2 FOLR2 MC5R ELL3 SERPINB1 PRR15L CENPQ ASCL5 IFIT2 IZUMO4 MOB3A EED TP53BP2 OR7G2 ATP1B2 PRPF40B LTA4H VPS28 ZNF397 TSFM NXF2 DDI1 NFU1 SPRY1 PCDHGB6
OR5D16 DNAJB12 LONRF3 CTU1 ERMARD DYNLT2 FLRT2 SLC12A9 VPS4B DUS2 G6PC1 RXFP2 SLC48A1 KLF8 ITGA2B CFAP74 KRT33A CST3 CIAO3 KIF20B FAM168A OSTN KHDC1L LY6S KIF2C
SF3B3 GATA3 DDX27 FSD2 COPS4 PHYHD1 ATP13A3 EPCIP MALL CBLN1 CYFIP2 SORD TFAP2B COL28A1 LRIF1 OR5W2 TTLL10 TECRL MYH7 PEX39 OR10W1 EDNRB GPR176 ALDH1L1 SPARCL1
OR8U1 TBC1D13 RBM12B OR8I2 OR5K4 PLPPR2 GABRB3 DDX39A TMEM271 LRIG3 CSRP3 TKTL1 JAGN1 CCL21 MAP2K3 CCDC8 CLEC12A H2BC5 OTULIN OR10G9 TLR9 YPEL1 SYCE1 TSKS ELOF1
UBA1 ADGRG3 PLPPR3 RCAN1 RBM46 FUNDC1 SLC24A5 FGD1 LINC02560 IFT56 OR9K2 CCDC71 MUC13 ZNF354A SLX4IP CDH15 MICU2 JARID2 FGFRL1 LIMD2 SYNE1 ZFP14 MIPEP LBP BOLA1
H2AC21 CLVS1 DKK2 OR6C70 EPX CSF2 OOSP2 CAPN13 ZSCAN21 SKOR2 MROH6 CASP6 NEK3 LMF1 LEFTY1 NPRL3 CHCHD1 RNF103-CHMP3 JKAMP NELFCD RNASEH1 AKAP9 NUCB2 MBOAT2 SLC16A12
RRP15 APOL3 ARHGEF11 EQTN APOBEC1 TRIM44 ZNF473 TMEM38B TMCO6 SCN2A HOXA10 GPR87 STX7 PLVAP HOXB8 GBP6 C5 PCDHA9 PXDN CLN8 PCLO GNGT1 ARRDC4 ACACA QRFPR
GNPDA1 ABCA8 DOCK1 MFAP1 TBC1D30 ARRDC3 INTS8 EGR1 TEX46 AMIGO3 PEA15 CNOT9 PPP1R9B ADHFE1 CNGB3 BCHE TMEM177 NPR2 DIP2C KEL SSUH2 GAREM1 ITGA9 CYP4X1 CYP4F3
PARD6G ICAM2 MAP4K2 KIF3B ZNF692 KRTAP4-3 RND2 ERLIN2 OR8G3 GLRA3 CCL17 CCR7 TMPRSS11F OR2B6 DUSP4 GUCY1B1 PES1 OR4C16 PNPLA8 SGPP2 ANKRD40CL EIF3D ATP6V1G2 GHSR SLC22A14
METTL17 ZNHIT2 DCUN1D1 OR1R1 TATDN3 CDY2A NOP53 RFC3 HPS1 CASP12 VWF TRIM43B MMAB MVK B2M GSR UNC80 INO80C OR52N4 TRMT2A UVSSA SNAPIN TMEM191B P2RY2 PCNX2
TAF6L LRIG1 TP53I11 REG1A PKD1L3 ABRAXAS2 WDR90 SRSF4 AWAT1 YIPF6 WRNIP1 CHST12 FAM171B GOLGA7 TMEM248 TNFSF4 MUC19 SLC52A3 SGF29 GFM2 NSA2 COX5B CXADR PANK2 OR5P3
FRAT1 PEX26 FNDC8 WASF3 DCTD FAM124B ZBTB38 OR2A14 NOC2L P2RY13 ELAVL4 GSDMC NOXRED1 TAC1 QRICH1 CFAP107 CDH12 KRTAP5-11

Link: https://ncbi.nlm.nih.gov/gene/194738
